Organism: Sus scrofa
Source: Gene Ontology annotations
Aspect: cellular component
Evidence codes: IEA electronic annotation

Genes annotated directly (3):
- LAMC1 (laminin subunit gamma 1): part of, IEA
- LAMB1 (laminin subunit beta 1): part of, IEA
- LAMA5 (laminin subunit alpha 5): part of, IEA

GO term: laminin-511 trimer
A laminin complex composed of alpha5, beta1 and gamma1 polypeptide chains.
Identifier: GO:0043259
Synonyms: laminin-10 complex; laminin-511 complex
Parent terms: is a laminin trimer
